Organism: Homo sapiens
Source: Enrichr library DepMap CRISPR GeneDependency CellLines 2023
Set type: genes whose CRISPR knockout reduces the fitness of a cancer cell line
Resource: https://depmap.org/

Genes (557):
ABHD11, ABHD15, ABHD17A, ADAM11, ADAT3, ADRM1, ADSS2, AHCYL1, AHR, AKIRIN1, ALG10, ALKBH7, ANP32E, APC, ARHGEF11, ARMC10, ARMC6, ASF1B, ATP1B3, ATP23, ATP5IF1, ATP5ME, ATP5MG, ATP5PF, AURKAIP1,
B4GAT1, BAP1, BARD1, BAZ1B, BBLN, BCDIN3D, BDH2, BIRC2, BIRC6, BRAF, BRD2, BRK1, C11orf68, C17orf58, C1orf74, C1QBP, C3orf38, C8orf33, CA5A, CAD, CALML6, CAPS, CASC3, CCDC137, CCDC74B,
CCDC85B, CCDC9, CCL26, CDC25A, CDC42EP2, CDC42SE1, CDK6, CDKN1B, CDS2, CENPF, CEP57, CEP97, CERS2, CFAP119, CHD1, CHKA, CHRNG, CIAO2A, CIT, CLDN6, CNBP, CNOT2, COA6, COA7, COASY,
COIL, COMMD6, COP1, COX11, COX5B, COX6A2, COX6B1, CREG1, CS, CSDE1, CSH2, CTDNEP1, CTDSP2, CUL2, CXCL2, CXXC1, CYB561D1, CYC1, CYP27B1, CYS1, CZIB, DCP2, DCUN1D4, DDA1, DDN,
DDX1, DDX39A, DERL2, DHX57, DIDO1, DIPK1A, DLD, DLST, DNAJB1, DNLZ, DOLK, DPM3, DPY19L2, DPY30, DRAP1, DRG1, DROSHA, DSCC1, DSTN, DUSP4, E2F4, EAF1, EFNA3, EGLN1, EHMT2,
ELOA, EMC6, EMX1, ENO1, EPOP, EPS8L3, ESCO2, EXTL2, FAAP20, FAHD2A, FAM50A, FBLIM1, FERMT2, FIS1, FLOT1, FNDC10, FOSL1, FOSL2, FRG2C, GADD45GIP1, GART, GAS1, GATAD1, GATAD2A, GCN1,
GCSH, GFM1, GLRX3, GLS, GLTP, GMFG, GNAS, GOLGA6B, GOLGA6D, GON4L, GOT2, GSDMA, GSTM4, GTF3C6, GZMH, H1-2, H1-3, H2AC21, H2AC7, H2AC8, H2BC18, H2BC3, H3-3B, H3C1, H3C7,
H4C1, H4C2, HAO2, HAP1, HAPLN2, HAPSTR1, HCFC1R1, HDAC1, HECTD3, HES7, HIF1AN, HJV, HMCES, HMGN1, HNRNPA0, HNRNPA1, HNRNPA2B1, HNRNPAB, HNRNPD, HNRNPR, HNRNPUL2, HOXA9, HOXC10, HOXC4, HOXD11,
HOXD13, HSD11B1L, HSF1, HSP90AA1, HUS1, ICMT, IGFN1, IL36G, ILK, IMMT, IMPDH2, INHBE, INO80E, INTS10, IPPK, IQCC, ITPK1, JAZF1, JMJD6, JUNB, KAT7, KCNA3, KCNK7, KHDC4, KIAA1143,
KIAA2013, KIF18B, KIF22, KIFBP, KLHL11, KMT5B, KREMEN2, KRTCAP2, LCE3A, LCK, LCMT1, LENG8, LIAS, LIMD2, LIN54, LRRC73, LTAP1, LYSMD1, MACROH2A1, MANF, MANSC1, MAP2K2, MAP3K11, MAPK1, MARCHF9,
MBLAC1, MBTD1, MCCD1, MCMBP, MCRIP2, MDM2, MDM4, MEAF6, MED19, MEMO1, METTL17, METTL23, MGAT2, MGME1, MICOS13, MINDY1, MINDY2, MIPEP, MKRN1, MLX, MMGT1, MMP23B, MOGS, MORN1, MPZL1,
MRM1, MRPL12, MRPL14, MRPL15, MRPL17, MRPL18, MRPL19, MRPL24, MRPL3, MRPL44, MRPL50, MRPL58, MRPL9, MRPS18B, MRPS26, MRPS28, MRPS31, MRPS35, MRPS7, MSL1, MT1X, MUC1, MXD3, MXRA7, MYCBPAP,
MYG1, MZF1, MZT2A, MZT2B, NAA38, NAF1, NAMPT, NANOS3, NASP, NDUFA1, NDUFA13, NDUFA5, NDUFA6, NDUFAF5, NDUFB6, NDUFB8, NDUFS2, NDUFS3, NFATC2IP, NFKBIE, NFRKB, NISCH, NME1, NME2, NR0B2,
NRDC, NSUN5, NUDT16L1, NUDT8, NXT1, OAZ1, OBSL1, OGA, OR1E2, OR4N2, OR9G1, OST4, OTOP2, OTUD5, P3H1, PALB2, PAQR3, PAQR4, PARN, PARP6, PCBD2, PDCD5, PDCD6, PDF, PDK2,
PEF1, PEX39, PFAS, PFDN4, PFKFB4, PGBD2, PHF12, PIGH, PIGW, PIGY, PLA2G1B, PLEC, PNKP, PNRC2, POC1A, POGZ, POLE3, POLG2, POLH, POLQ, POLR1G, POLR2M, POM121, PPA2, PPM1D,
PPM1G, PPM1J, PRDX2, PRG4, PRKAG1, PROCA1, PRUNE1, PSME2, PSMG1, PSTK, PTBP1, PTCH2, PTGES3, PTMS, PTP4A1, PTP4A2, PTRH2, PTTG1, PUS1, PYURF, RAB26, RAD23A, RANBP1, RBSN, RCC1L,
RDH5, RDM1, RELA, RGP1, RHBDF1, RILP, RIN1, RNF138, RNF168, RNF181, RNF40, RNF7, RP1, RPE65, RPIA, RPL41, RPP25L, RPRD1B, RPS6KA4, RPUSD4, RRP36, RSAD1, RSPH9, SACK1E, SAP130,
SAYSD1, SBK1, SCAF1, SCG5, SCNM1, SCYL1, SDHAF2, SDHB, SEPHS2, SEPSECS, SERF2, SERINC4, SETD1B, SETDB1, SFR1, SH3BP5L, SIMC1, SINHCAF, SIVA1, SLC20A1, SLC22A5, SLC25A22, SLC38A2, SLC39A10, SLC3A2,
SLC4A7, SLC6A8, SLC7A5, SLFNL1, SMARCA4, SMG8, SOWAHC, SOX10, SOX9, SPIC, SPINT1, SREK1, SRI, SSR2, STEEP1, STN1, STX4, SUGP2, SUZ12, SYNCRIP, SYNPO2L, TACC3, TADA2A, TADA2B, TAF1D,
TAF6L, TCFL5, TDP2, TEDC2, TEN1, TGFBRAP1, TGOLN2, THAP12, THAP5, TIGD5, TIPRL, TLCD1, TM2D3, TM7SF2, TMEM230, TMEM242, TMEM39B, TMEM52, TMEM53, TMEM69, TMSB10, TMX2, TOR1AIP2, TOR2A, TPH2,
TPM2, TRAF2, TRAPPC13, TRIM28, TRIM61, TRMT10C, TSFM, TSPAN31, TTC24, TTC9C, TUBB4B, TWF1, TXNRD1, TYW2, UBA5, UBB, UBE2O, UBIAD1, UBR5, UBXN4, UCHL5, UMPS, UNC119, UQCC3, UQCRQ,
USE1, UXS1, VCL, VCPKMT, VKORC1L1, VPS45, VPS4A, VPS52, VTI1B, WARS2, WDR62, WDR83OS, XRCC1, XXYLT1, XYLT2, YIPF3, YJEFN3, YPEL1, YTHDF2, ZC3H10, ZC3H3, ZDHHC24, ZEB2, ZFC3H1, ZFR,
ZMYM2, ZNF236, ZNF593, ZNF658, ZNF687, ZNF771, ZNRD2

Gene set: HT144 SKIN FV2
